# ICHAD syndrome

Organism: Homo sapiens
Source: GenCC gene-disease validity submissions

Genes (1):
- IKZF2 (IKAROS family zinc finger 2): strong (autosomal dominant, PanelApp Australia) PMID:34826259 PMID:34920454; supportive (autosomal dominant, Orphanet) PMID:37316189

Identifier: MONDO:0979234
